Organism: Homo sapiens
Source: DisGeNET, all sources
Class: Neoplastic Process

Score 0.1 to 0.3 (1):
- SDHD (succinate dehydrogenase complex subunit D)

Score below 0.1, mostly text-mined (6):
- SDHB (succinate dehydrogenase complex iron sulfur subunit B)
- SARDH (sarcosine dehydrogenase)
- SDHC (succinate dehydrogenase complex subunit C)
- SORD (sorbitol dehydrogenase)
- VHL (von Hippel-Lindau tumor suppressor)
- SDS (serine dehydratase)

Disease: Carotid Body Paraganglioma
UMLS: C0007279
